vitreoretinopathy with phalangeal epiphyseal dysplasia
Homo sapiens, GenCC gene-disease validity submissions

Identifier: MONDO:0031001

Genes (1):
- COL2A1 (collagen type II alpha 1 chain): limited (unknown, Labcorp Genetics (formerly Invitae)) PMID:11812423 PMID:12205109
